Organism: Homo sapiens
Source: ChEA3, ENCODE ChIP-seq library
Content: genes bound by the factor in one ENCODE ChIP-seq experiment

Putative targets (2226):
AAAS, AADAT, AANAT, AARS2, AASDHPPT, ABCA15P, ABCA17P, ABCA2, ABCA3, ABCB10, ABCB8, ABCC10, ABCC4, ABCC5, ABCD4, ABCE1, ABHD14B, ABHD3, ABHD8, ABI1, ABLIM3, ABR, ACBD3, ACBD4, ACBD5,
ACBD7, ACCS, ACKR3, ACOT11, ACOT13, ACP2, ACTL10, ACTL8, ACTR1B, ACVR1C, ADAM17, ADAMTS1, ADAMTS17, ADAMTS7, ADCK1, ADCK5, ADK, ADM, ADORA2B, ADPGK, ADPRS, ADRA1B, ADRA1D, ADRB3, ADRM1,
ADSS1, ADSS2, AFDN, AFF1, AFMID, AGAP2-AS1, AGBL3, AGFG1, AGMAT, AGO1, AHCYL1, AKAP5, AKAP8L, AKR1B1, ALAD, ALCAM, ALDH7A1, ALG10, ALG10B, ALG13, ALG1L1P, ALG3, ALG5, ALG9, ALKBH1,
ALKBH2, ALOXE3, ALPL, AMDHD1, AMFR, AMIGO2, AMIGO3, ANAPC10, ANKRD10, ANKRD13D, ANKRD18A, ANKRD18DP, ANKRD2, ANKRD20A2P, ANKRD20A3P, ANKRD30BL, ANKRD31, ANKRD36, ANKRD39, ANKRD46, ANKRD52, ANKRD6, ANKRD63, ANO3, ANO6,
ANP32B, ANTXR1, ANXA2P2, AP1AR, AP2A2, AP3M1, AP3M2, AP4B1, AP4E1, AP5M1, APBA3, APBB2, API5, APOBEC3C, APOL2, APOO, APP, APRT, AQR, ARFGAP2, ARHGAP22, ARHGAP26, ARHGAP27, ARHGAP42, ARID5A,
ARL2, ARL2-SNX15, ARL4A, ARL6IP1, ARL8B, ARMC10, ARMC12, ARMC5, ARPC1A, ARPC3, ARRB2, ARSA, ARSI, ARSK, ASAP2, ASB6, ASB8, ASF1A, ASF1B, ASNSD1, ASTL, ATAD1, ATAD2B, ATG16L1, ATL1,
ATL2, ATM, ATMIN, ATN1, ATP1B1, ATP5MC2, ATP5MC3, ATP5ME, ATP6V0D1, ATP6V1D, ATP6V1F, ATP6V1G2, ATP7A, ATP7B, ATXN3, ATXN7L1, ATXN7L3B, AURKAIP1, AVPR1A, B3GALNT2, B3GALT4, B3GLCT, B4GALNT1, BACE1, BAG1,
BAIAP2L1, BAK1, BAMBI, BARX2, BATF2, BAZ1A, BAZ2A, BBS10, BBS12, BBS5, BCAS4, BCL2L1, BCL7C, BCO2, BCRP2, BDH2, BECN1, BEND3, BEND6, BGN, BICD1, BICDL3P, BICRA, BIK, BIRC2,
BIRC3, BLID, BMF, BMP1, BNIP1, BOD1, BOD1L1, BOLA3, BOLA3-DT, BOLL, BPGM, BPTF, BRAF, BRAT1, BRD3OS, BRPF3, BRWD1, BTBD17, BTC, BYSL, C1GALT1, C1QBP, C1QL4, C1R, C1RL,
C1S, C2CD5, C8G, CA11, CA13, CAB39, CAB39L, CACNB3, CADM1, CALB2, CALHM5, CALM2, CAMK2D, CAMLG, CAMTA2, CAPN1, CAPN7, CAPRIN2, CARM1, CARMIL1, CARMIL2, CASC2, CASD1, CASKIN2, CASP10,
CASP2, CASP6, CASP7, CASTOR3P, CATSPER4, CATSPERD, CATSPERG, CBL, CBLL1, CBLN2, CBR4, CBX4, CCBE1, CCDC110, CCDC124, CCDC127, CCDC142, CCDC144A, CCDC144BP, CCDC144CP, CCDC149, CCDC59, CCDC6, CCDC66, CCDC7,
CCDC83, CCDC85A, CCDC87, CCN1, CCNL2, CCNT1, CCPG1, CCR1, CCR10, CCS, CCT2, CCZ1, CD274, CD276, CD55, CD8A, CDC25B, CDC27, CDC37, CDC37L1, CDC42BPG, CDC42SE1, CDC73, CDCA8, CDIPT,
CDK14, CDK3, CDK5RAP3, CDKL4, CDKN2B, CDKN2C, CDS2, CEBPB, CELF1, CELF5, CEMIP, CEMIP2, CENPB, CENPL, CENPM, CENPO, CENPS, CENPS-CORT, CEP120, CEP126, CEP135, CEP162, CEP70, CEP85, CEP95,
CERCAM, CES3, CETN4P, CFAP52, CFAP58, CFL1P1, CGB1, CGB7, CGRRF1, CHAC2, CHCHD10, CHD1L, CHD9, CHGB, CHMP5, CHP1, CHST11, CHST12, CHST7, CIAO1, CIAO3, CIB2, CILK1, CISD3, CISH,
CLCF1, CLDN1, CLDN23, CLEC12B, CLGN, CLIP1, CLOCK, CLPB, CLTA, CLTB, CLU, CLUL1, CMAHP, CNEP1R1, CNIH1, CNKSR3, CNNM3, CNNM4, CNPY1, COCH, COG2, COG3, COG8, COIL, COL12A1,
COL13A1, COL23A1, COL27A1, COL6A4P1, COL8A2, COMTD1, COPS4, COPS7B, COPS8, COPZ1, COQ10A, COQ10B, CORO1C, CORO2A, CORO2B, COX11, COX15, CPE, CPEB3, CPNE2, CPNE4, CPSF1, CRABP2, CRACR2A, CRBN,
CREB1, CREB3L2, CREB3L4, CREG2, CRELD1, CREM, CRKL, CRLF3, CRYBB2P1, CRYZ, CSDE1, CSHL1, CSK, CSNK1A1, CSNK1G1, CSPP1, CSRP2, CSTF3, CT45A1, CT62, CTBP2, CTCF, CTDSPL2, CTSO, CTTNBP2,
CUL5, CUX1, CXADR, CXXC1, CYB561, CYB561D1, CYB5D1, CYB5R4, CYP20A1, CYRIB, DAB2, DAGLA, DAPK2, DAPK3, DARS2, DBIL5P, DBNDD1, DCLRE1B, DCTN1, DCTPP1, DCUN1D4, DCXR, DDOST, DDX18, DDX20,
DDX21, DDX46, DDX47, DDX55, DDX6, DDX60, DECR1, DECR2, DEF6, DEF8, DEK, DENND1C, DENND4B, DENND6B, DENR, DEPDC1B, DESI2, DET1, DGAT1, DGKA, DHRS13, DHRS4, DHRS4L1, DHRS7, DHX34,
DHX8, DIAPH1, DIP2B, DIRC3, DISP3, DKK1, DKKL1, DLGAP1-AS1, DMAC2L, DMTN, DNAH10, DNAH7, DNAJC11, DNAJC22, DNLZ, DNM1, DNM2, DNMBP, DNMT3A, DOC2GP, DOCK6, DOP1A, DPAGT1, DPH7, DPP8,
DPY19L1, DPYSL3, DRC2, DRD1, DSEL, DSN1, DTD1, DTL, DTWD2, DTX4, DUSP1, DUSP11, DUSP13B, DUSP18, DUSP23, DUSP7, DYNC1LI2, DYNC2H1, DYNLL1, DZIP1L, EARS2, ECE2, ECHDC2, ECI1, EDN1,
EEF2K, EEIG2, EFHD1, EGFEM1P, EGLN2, EHD1, EHD2, EHD3, EHD4, EI24, EID2, EID2B, EIF1B, EIF1B-AS1, EIF2B4, EIF2B5, EIF2D, EIF2S1, EIF3F, EIF3G, EIF3J, EIF4E2, EIF4EBP3, EIF5B, ELL3,
ELMOD2, ELOVL2, EME2, EML3, EMP2, ENDOG, ENOSF1, ENPP1, ENTPD7, EOMES, EP300, EPB41L2, EPB41L4A-AS1, EPB41L4B, EPHB1, EPHB3, EPHB4, EPHX1, EPRS1, ERCC4, ERI2, ERLIN2, ERMN, ERMP1, ERP29,
ESCO1, ESPL1, ESS2, ESYT2, ETFDH, ETS2, EVC, EXD1, EXD3, EXO1, EXOC5, EXOG, EXOSC6, EXT2, EXTL3, EYA4, F2R, F3, F5, FAABTP, FABP5, FADS1, FAF2, FAM131C, FAM133B,
FAM156A, FAM162A, FAM171A2, FAM171B, FAM184A, FAM199X, FAM201A, FAM225A, FAM225B, FAM234A, FAM32A, FAM3C, FAM50B, FAM66B, FAM8A1, FANCI, FAR1, FARP1, FAT4, FBLN1, FBXL13, FBXL8, FBXO34, FBXO4, FBXO43,
FBXO6, FBXW5, FCHO2, FCHSD2, FDX1, FDXACB1, FEM1A, FEM1B, FGD6, FGF19, FGF8, FGF9, FGFBP2, FGFR4, FHIP2A, FIBCD1, FIBP, FITM2, FLNB, FLOT2, FLRT3, FLT3LG, FMNL3, FMO4, FNDC1,
FNDC5, FNTB, FOXA3, FOXD2, FRA10AC1, FRG1, FRG1BP, FRMD3, FRMD5, FRMD6-AS1, FRMPD4, FRS3, FSD1L, FSIP2, FTCDNL1, FUBP1, FUCA1, FXN, FXR1, FXR2, FXYD7, FYTTD1, FZD5, GAA, GALNT18,
GALNT4, GALT, GAMT, GAPVD1, GAREM1, GASK1B, GATA6, GATAD1, GATB, GATM, GCFC2, GCH1, GCHFR, GCLC, GCLM, GDF15, GDPD1, GEMIN4, GFER, GFM1, GGACT, GGNBP1, GGPS1, GGT7, GH1,
GH2, GHITM, GHR, GINS4, GJC3, GLB1L3, GLIPR1L1, GLIPR1L2, GLRA2, GMFB, GMIP, GNAI1, GNPDA2, GNPTAB, GOLT1A, GOPC, GORASP2, GOSR1, GOT2, GPAT4, GPATCH2, GPER1, GPR156, GPR160, GPR176,
GPR3, GPR37, GPR37L1, GPRC5A, GPX8, GRAMD1C, GRIK4, GRIN2C, GRIN3B, GRK2, GRK4, GRPR, GRWD1, GSS, GSTA4, GSTP1, GSTZ1, GTF2H2C, GTF2H2C_2, GTPBP10, GUCY2EP, GULP1, GUSBP1, GUSBP2, GUSBP4,
GYG1, GYS1, H1-1, H1-10, H1-10-AS1, H2AC25, H2AC8, H2AX, H2AZ2, H2BC26, H2BC8, H3C2, H3C6, H3C7, H4C3, H6PD, HACD1, HAPLN2, HAUS6, HAUS7, HAX1, HBEGF, HBQ1, HCG11, HCN1,
HCN3, HCRTR1, HDAC5, HDDC3, HEATR6, HEBP2, HECTD1, HECTD2, HERC5, HERC6, HIBCH, HIC1, HIF1AN, HINT2, HINT3, HLCS, HM13, HMCN1, HMSD, HNF1A-AS1, HNRNPA3, HNRNPLL, HNRNPU, HNRNPUL1, HOOK2,
HOXA10, HOXA5, HOXB5, HOXC10, HPCA, HPCAL1, HPD, HS1BP3, HS3ST1, HSD17B11, HSD17B6, HSD3B7, HSPA2, HTR7, HYCC1, IARS1, IBA57, IDE, IDH1, IDUA, IER2, IER3, IFI27L2, IFI35, IFI6,
IFIH1, IFT22, IFT38, IFT46, IGBP1, IGFBP4, IGSF11, IKBIP, IKBKE, IL12A, IL13RA2, IL19, IL1RAP, IL1RAPL2, IL6R, IMP4, INKA1, INKA2, INO80D, INPP5A, INPP5E, INSYN2B, INTS1, INTS7, INTS8,
IPO13, IPO8, IPO9, IQGAP2, IRAG1-AS1, IRAK2, IRAK4, IRF9, ISG20, ISY1, ISY1-RAB43, ITGA1, ITGA10, ITGA4, ITGA6, ITGA8, ITGA9, ITGB3, ITLN2, ITM2B, ITM2C, JADE1, JAG2, JAK2, JKAMP,
JMJD6, JRK, KAT2B, KAT5, KCNA2, KCNF1, KCNH1, KCNH4, KCNIP2, KCNJ11, KCNJ6, KCNQ5, KCNS3, KCNT1, KCTD12, KCTD18, KCTD19, KCTD6, KCTD8, KDELR1, KDELR3, KDM1A, KDM3B, KGD4, KHDC1,
KHK, KIAA0513, KIAA1328, KIF13A, KIF1B, KIF21A, KIF22, KIF27, KIF9-AS1, KIFAP3, KIFBP, KIRREL3-AS3, KISS1R, KITLG, KIZ, KLF7, KLHDC8B, KLHDC9, KLHL12, KMT2E, KMT2E-AS1, KNL1, KPTN, KRI1, KRTCAP2,
L2HGDH, LAMTOR1, LANCL2, LARP7, LCN10, LCN8, LENG1, LEO1, LETMD1, LGI4, LHFPL6, LHFPL7, LIMK2, LIN54, LIN7B, LINC00240, LINC00460, LINC00466, LINC00472, LINC00482, LINC00526, LIX1, LMBR1, LMBR1L, LMBRD1,
LMCD1, LMO1, LMTK2, LNX2, LONP1, LPCAT3, LPCAT4, LPGAT1, LRFN2, LRIF1, LRIG2, LRRC1, LRRC36, LRRC49, LRRC4C, LRRC59, LRRC71, LRRFIP2, LRRK2, LSM11, LSS, LTBP2, LUC7L2, LXN, LYST,
LZIC, LZTR1, M6PR, MAFA, MAFG, MALL, MAML2, MANSC1, MAP1LC3C, MAP2, MAP2K1, MAP2K7, MAP3K12, MAP3K20, MAP3K5, MAP4K4, MAP4K5, MAP6D1, MAP7, MAPK14, MAPK1IP1L, MAPK8IP3, MAPKAPK3, MAPKBP1, MAPT,
MARCHF2, MARCHF3, MARCHF5, MARCHF7, MARF1, MARK2P9, MAT2A, MAT2B, MATN2, MB, MBLAC2, MC3R, MCM10, MCM3AP-AS1, MCTP1, MDC1, MDM2, MDP1, MEAF6, MED11, MED12L, MED14, MED20, MED23, MED25,
MED4, MEGF8, MELTF, MELTF-AS1, MERTK, MESP1, MESP2, MESTIT1, MET, METAP1, METTL21A, METTL23, METTL5, MFSD8, MGAT5B, MGRN1, MICAL1, MICAL3, MIDN, MIEN1, MIF, MIF4GD, MILIP, MINAR1, MINDY2,
MIPEP, MIPOL1, MIR100HG, MIR1224, MIR1226, MIR1238, MIR1245A, MIR1245B, MIR1260B, MIR1281, MIR1282, MIR130A, MIR1322, MIR138-1, MIR145, MIR152, MIR1915, MIR22, MIR3124, MIR3185, MIR3189, MIR3648-1, MIR3654, MIR3663, MIR3939,
MIR4323, MIR449C, MIR4500HG, MIR4505, MIR4521, MIR4645, MIR4672, MIR4686, MIR4767, MIR484, MIR564, MIR601, MIR614, MIR663A, MIR759, MIR762, MIR9-1, MIR942, MIRLET7I, MIS18BP1, MKNK2, MKS1, MLF2, MLLT1, MLLT10,
MLLT11, MMAA, MMP10, MMP14, MMP17, MND1, MOB1B, MOB3A, MOB3B, MOGS, MON1A, MORF4L2, MREG, MRGPRF, MROH5, MRPL1, MRPL11, MRPL17, MRPL23, MRPL34, MRPL38, MRPL39, MRPL41, MRPL42, MRPL51,
MRPL58, MRPS12, MRPS2, MRPS33, MRPS34, MS4A15, MSC, MTDH, MTERF1, MTFR1, MTHFS, MTMR3, MTMR6, MTMR9, MUCL1, MUS81, MYC, MYCL, MYH7B, MYL6, MYLIP, MYO15B, MYO18A, MYO1B, MYO1D,
MYOF, MYSM1, MZT2A, MZT2B, N4BP2, N4BP2L2, NAA20, NAA50, NABP2, NADK2, NAE1, NAPA, NAPB, NBN, NBPF10, NCAPD2, NCBP2, NCEH1, NCKAP1, NCKAP5, NCKIPSD, NCOA3, NCOA4, NDE1, NDUFA6,
NDUFAB1, NDUFAF4, NDUFB10, NDUFB11, NDUFB7, NDUFB9, NDUFV1, NECAB2, NECAP2, NECTIN2, NEDD4, NEK5, NELFA, NEMF, NETO2, NEURL3, NFKB2, NFKBIL1, NFU1, NFYA, NGDN, NHLRC1, NHS, NHSL3, NID1,
NIP7, NIPAL1, NIPAL3, NKIRAS1, NKX2-1, NLE1, NLGN1, NLRX1, NMB, NME1, NME1-NME2, NME9, NMUR1, NOB1, NOC3L, NOL11, NOL7, NOL9, NOM1, NOP10, NOP14, NOXA1, NPAT, NPC1, NPDC1,
NPHP3, NPHP3-ACAD11, NPHP3-AS1, NPY1R, NR2C1, NR2F1-AS1, NR6A1, NRARP, NRG2, NRP1, NRXN2, NSG2, NSMCE4A, NSUN4, NT5C, NT5DC1, NTAQ1, NTHL1, NUCB1, NUDCD3, NUDT15, NUDT17, NUDT3, NUDT8, NUP43,
NUS1, NUSAP1, NYAP1, OCRL, ODAD1, ODAD3, ODAD4, OIP5, OLFML2A, OLFML3, OMA1, OPA1, OPTN, OR2L13, ORC1, ORC2, ORC6, OS9, OSBPL3, OSCP1, OSGEPL1, OTOP2, OTUD3, OVCA2, OXR1,
OXTR, P2RY2, P3H4, P4HA1, P4HTM, PABPC4, PAFAH2, PAG1, PAIP1, PAIP2, PAK6, PALM2AKAP2, PALM3, PAN2, PANK2, PARK7, PARL, PARM1, PARP1, PARP3, PATZ1, PAXBP1, PBLD, PBXIP1, PCBD2,
PCBP2, PCCB, PCDHA8, PCDHB10, PCDHB12, PCDHB13, PCDHB14, PCDHB15, PCDHB18P, PCDHB2, PCDHB7, PCDHB8, PCDHB9, PCDHGA1, PCDHGA10, PCDHGA11, PCDHGA2, PCDHGA3, PCDHGA4, PCDHGA6, PCDHGA7, PCDHGB1, PCDHGB2, PCDHGB3, PCDHGB4,
PCDHGB5, PCDHGB6, PCDHGB7, PCGF1, PCGF5, PCNA, PCNP, PCNX1, PCP4, PCSK7, PCTP, PDE4A, PDE5A, PDGFC, PDGFD, PDGFRL, PDK2, PDRG1, PDS5A, PDS5B, PDSS2, PDZD9, PEAK1, PEG10, PELO,
PEX5, PEX7, PFDN4, PGAM1, PGBD2, PGRMC2, PHAX, PHC1, PHETA2, PHKG1, PHLDA1, PHLPP1, PHTF2, PIERCE2, PIGC, PIGH, PIGO, PIK3AP1, PIK3IP1, PIK3R1, PIK3R2, PIM1, PIN1, PINK1, PIP5K1C,
PIR, PKIG, PKN3, PKNOX2, PLAGL2, PLCB1, PLCB2, PLCB3, PLCD3, PLEC, PLEKHA2, PLEKHA6, PLEKHA8P1, PLEKHB2, PLEKHG2, PLEKHJ1, PLK1, PLK3, PLPP3, PLPP6, PLSCR3, PLXNB3, PMPCB, PNISR, PNMT,
PNPLA6, POFUT1, POFUT3, POGLUT1, POLG2, POLM, POLR1F, POLR2C, POLR2D, POLR2H, POLR2J, POLR2J3, POLR2J4, POLR3A, POLR3B, POLR3E, POLR3G, POLR3H, POMT2, POP7, POPDC1, POU2F1, POU6F1, PPA2, PPARD,
PPARG, PPDPF, PPFIA3, PPFIBP2, PPIB, PPIF, PPIL4, PPIL6, PPM1F, PPOX, PPP1R14A, PPP1R3C, PPP1R42, PPP1R9B, PPP2CB, PPP2R2A, PPP4R3B, PPP5C, PPP6C, PPRC1, PRAME, PRELID1, PREP, PRKAA1, PRKAB1,
PRKAB2, PRKAG1, PRKCD, PRKCG, PRKCQ, PRKCSH, PRMT3, PRNT, PRP4K, PRPF18, PRPF38A, PRPF38B, PRPF40B, PRPF6, PRPSAP1, PRR14, PRR23B, PRRC2C, PRSS12, PRSS30P, PRSS35, PRSS48, PSD3, PSMB7, PSMB8,
PSMC3IP, PSMC4, PSMD1, PSMD11, PSMD3, PSMD6, PSMD9, PSRC1, PSTK, PTBP3, PTGER1, PTGS2, PTP4A2, PTPN11, PTPN14, PTPN18, PTPN9, PTPRE, PTPRK, PTPRU, PTRHD1, PUDP, PUS7L, PWWP2B, PXDC1,
PXK, PXN, PXYLP1, PYGO2, QDPR, QRICH1, QSER1, R3HCC1, RAB11A, RAB11FIP2, RAB13, RAB14, RAB21, RAB23, RAB24, RAB2B, RAB32, RAB34, RAB3IP, RAB8A, RABAC1, RABGGTA, RAD51D, RAD52, RADIL,
RAET1K, RAI1, RALB, RALGAPA1, RALGAPB, RAPGEF3, RARS1, RASD1, RASGRP1, RAVER2, RBBP5, RBBP6, RBFA, RBL1, RBM10, RBM15, RBM15B, RBM17, RBM19, RBM22, RBM24, RBM39, RBM45, RBM8A, RBMS3,
RBPJL, RCOR2, RCOR3, REEP5, REL-DT, RELT, REPS1, RERG, RETREG2, REV1, REXO1, RFFL, RFK, RGL2, RGMB, RGPD5, RGPD8, RGS9, RHOC, RHOJ, RHOT1, RHOT2, RIF1, RIMS1, RINT1,
RMDN1, RND3, RNF135, RNF141, RNF146, RNF150, RNF214, RNF215, RNF216, RNF216P1, RNF217-AS1, RNF224, RNF39, RNF43, RNF7, RNLS, RNU4ATAC, ROM1, ROR2, RP9, RP9P, RPAP3, RPGR, RPIA, RPL10A,
RPL11, RPL15, RPL18A, RPL26, RPL26L1, RPL27, RPL32, RPL32P3, RPL36, RPL36A, RPL36A-HNRNPH2, RPL38, RPL39L, RPL5, RPLP0, RPP14, RPP40, RPRM, RPS14, RPS15, RPS19, RPS20, RPS26, RPS3A, RPS4X,
RRAGA, RRBP1, RRP1, RRP9, RRS1, RSAD1, RSF1, RTL8A, RTN4R, RUBCN, RUFY4, RUSC2, RUVBL2, RWDD3, SAA3P, SAAL1, SACK1D, SAE1, SAMD4A, SAMD4B, SARAF, SARS2, SAT1, SATB2, SATL1,
SCAF11, SCAF8, SCAI, SCAMP1, SCAP, SCARA5, SCARNA16, SCARNA2, SCARNA20, SCGB2A1, SCN3A, SCN8A, SCNN1A, SCNN1G, SCO1, SCO2, SCRN2, SDC1, SDHA, SDHC, SDK1, SEC14L1, SEC24B, SEC31B, SEC62,
SECISBP2, SELENOM, SELENOT, SELL, SEMA3G, SEMA5B, SEPHS2, SEPTIN4, SERF2, SERPINE1, SERPINE2, SETD1A, SETD2, SETDB2, SF3A2, SF3A3, SFN, SFR1, SGCE, SGCZ, SGPL1, SGPP1, SGSM3, SGTA, SH2D5,
SH3BGRL3, SH3GL1, SH3GLB1, SH3GLB2, SH3PXD2A, SH3RF1, SHB, SHC4, SIAH2, SIK2, SIK3, SIPA1, SIRT4, SIRT5, SKIC3, SLAIN2, SLC12A2, SLC12A9, SLC13A5, SLC14A2, SLC16A1, SLC16A9, SLC19A1, SLC1A4, SLC25A10,
SLC25A17, SLC25A22, SLC25A37, SLC25A38, SLC25A4, SLC25A44, SLC25A45, SLC25A48, SLC25A5-AS1, SLC25A51, SLC26A6, SLC27A2, SLC29A3, SLC30A4, SLC30A5, SLC30A9, SLC33A2, SLC35A1, SLC35B1, SLC35B2, SLC35E4, SLC36A1, SLC37A2, SLC37A4, SLC39A1,
SLC39A13, SLC39A8, SLC44A3, SLC4A8, SLC60A2, SLC67A2, SLC7A6, SLC9A1, SLC9A4, SLC9A5, SLC9A7, SLC9A8, SLFNL1, SLTM, SMARCC2, SMARCD1, SMPD2, SMPD4, SMTNL2, SNAI1, SNAI2, SNAPC5, SNAR-E, SNAR-G1, SNHG11,
SNHG20, SNHG7, SNORA17A, SNORA17B, SNORD124, SNORD1C, SNRPC, SNRPD1, SNRPE, SNX13, SNX15, SNX16, SNX17, SNX18, SNX19, SOCS1, SOCS2, SORCS2, SORL1, SPAG1, SPART-AS1, SPAST, SPATA17, SPATA20, SPATA41,
SPECC1, SPEF1, SPEF2, SPG11, SPHK1, SPOCD1, SPOCK1, SPRY4, SPRYD7, SPTB, SQOR, SRD5A3, SRF, SRM, SRP54, SRP9, SRRM3, SRSF10, SRSF4, SRSF8, SRSF9, SRXN1, SSBP1, ST13, ST3GAL5,
ST6GALNAC2, STAG1, STAG2, STAM2, STARD10, STAU2, STEAP1, STEAP1B, STEAP2, STIM2, STIP1, STK10, STK17A, STK25, STK38L, STK4, STOML1, STRIP2, STX10, STX16, STX16-NPEPL1, STX1B, STX2, STXBP3, STXBP4,
STYK1, SUDS3, SUFU, SUGT1, SUGT1P3, SULF2, SUMF2, SUMO2, SVIL, SVIP, SWAP70, SYCE3, SYNJ2, SYNM, SYNRG, SYS1, SYS1-DBNDD2, TAB1, TACR1, TAF13, TAF15, TAF1B, TAF1C, TAF7, TAFA2,
TAMM41, TANGO6, TATDN1, TBC1D2, TBC1D21, TBC1D23, TBPL1, TBX1, TBX3, TBX6, TCAF1, TCAM1P, TCERG1, TCF12, TCF7L1, TCHP, TCTN3, TDP2, TDRD3, TDRD7, TEC, TEF, TEX261, TFAM, TFE3,
TGFA, TGFB1, TGM2, THAP11, THAP2, THAP8, THOC2, THOC5, THRAP3, TIGD1, TIMCC, TIMM22, TIMM44, TINF2, TIPARP, TIPARP-AS1, TIPE2, TIPRL, TK1, TLCD1, TLL2, TLR10, TLR5, TLR6, TM2D3,
TM7SF3, TMBIM1, TMBIM4, TMBIM6, TMC7, TMCC3, TMCO4, TMCO6, TMED3, TMEFF2, TMEM106A, TMEM106C, TMEM116, TMEM127, TMEM128, TMEM131L, TMEM141, TMEM170A, TMEM179B, TMEM192, TMEM201, TMEM219, TMEM221, TMEM272, TMEM39B,
TMEM42, TMEM44, TMEM50B, TMEM51, TMEM60, TMEM69, TMOD4, TMT1B, TMTC4, TMX4, TNFAIP3, TNFRSF10D, TNFRSF21, TNFRSF9, TNFSF12, TNFSF12-TNFSF13, TNIK, TNR, TNS1, TOMM20L, TOMM22, TOMM40L, TOMM6, TONSL, TOR1AIP1,
TOR2A, TOX, TOX4, TP53BP1, TP53BP2, TP53I11, TPBG, TPD52L1, TPGS1, TPGS2, TPH2, TPPP3, TPR, TPST1, TPT1, TPTE2P1, TPTE2P6, TRADD, TRAF6, TRAM1, TRAM2, TRAPPC12, TRAPPC3, TRAPPC5, TREX1,
TRIM13, TRIM14, TRIM3, TRIM45, TRIM46, TRIM47, TRIM5, TRIM8, TRIOBP, TRPC4AP, TRRAP, TSC2, TSEN54, TSFM, TSHR, TSLIG3C, TSPAN12, TSPAN6, TTC21B, TTC31, TTC33, TTC5, TTLL12, TTLL4, TUBB2A,
TUBB6, TUBGCP2, TUBGCP4, TUBGCP5, TUFM, TWF1, TXNL4A, TXNRD1, TYSND1, TYW2, U2AF1, U2AF1L4, U2AF2, UBA6, UBA6-DT, UBE2E3, UBE2L6, UBE2O, UBE2Q2P1, UBE3D, UBE4B, UBFD1, UBQLN4, UBR2, UBR7,
UBTD2, UBXN4, UCHL3, ULBP3, ULK3, UNC5CL, UPK2, UQCR11, UQCRC1, USF2, USH1G, USO1, USP15, USP2, USP21, USP27X, USP47, USP53, UST, UTP23, UTP25, UTP3, UTP6, VBP1, VCF2,
VEGFA, VESTAR, VEZT, VGLL3, VIM, VPS13C, VPS13D, VPS18, VPS26A, VPS36, VPS37D, VPS4A, VPS8, VSTM2L, VTA1, VTI1A, VWCE, WARS2, WDR19, WDR38, WDR41, WDR62, WDR70, WDR73, WDR82,
WDR89, WFDC10A, WIF1, WIPF2, WNT1, WRNIP1, WWC1, WWOX, WWTR1-AS1, XKR8, XPNPEP3, XPR1, XTBD1, XXYLT1, XYLB, YARS2, YDJC, YJU2, YKT6, YLPM1, YTHDF2, YWHAG, ZBBX, ZBTB11, ZBTB33,
ZBTB34, ZBTB39, ZBTB42, ZBTB45, ZC3H10, ZC3H12C, ZC3H13, ZC3H7B, ZC4H2, ZCCHC4, ZDHHC1, ZDHHC13, ZDHHC18, ZDHHC22, ZDHHC5, ZDHHC6, ZDHHC8BP, ZEB1, ZEB1-AS1, ZEB2, ZFAND4, ZFAND5, ZFC3H1, ZFP14, ZFP36L1,
ZFP62, ZFP64, ZFYVE9, ZNF114, ZNF134, ZNF180, ZNF212, ZNF219, ZNF25, ZNF250, ZNF256, ZNF266, ZNF268, ZNF280B, ZNF282, ZNF3, ZNF34, ZNF341, ZNF346, ZNF354A, ZNF398, ZNF417, ZNF425, ZNF442, ZNF462,
ZNF491, ZNF502, ZNF511, ZNF544, ZNF554, ZNF555, ZNF559, ZNF559-ZNF177, ZNF560, ZNF568, ZNF573, ZNF578, ZNF582, ZNF593, ZNF594, ZNF607, ZNF611, ZNF616, ZNF638, ZNF691, ZNF692, ZNF697, ZNF701, ZNF702P, ZNF703,
ZNF75D, ZNF76, ZNF761, ZNF763, ZNF765, ZNF767P, ZNF768, ZNF772, ZNF777, ZNF783, ZNF785, ZNF786, ZNF808, ZNF821, ZNF829, ZNF843, ZNHIT2, ZNHIT6, ZNRD2, ZNRF1, ZRANB2, ZSCAN12, ZSCAN25, ZW10, ZXDC,
ZYG11A

Experiment (factor, cell type, genome): CTCF WI38 HG19
